GRK1 (G protein-coupled receptor kinase 1)
Homo sapiens, KEA3, mentha library

Content: binding partners from mentha

Interacting proteins (7):
SNCB, H2AZ2, RCVRN, SNCG, CAV1, RHO, SNCA
